Organism: Drosophila melanogaster
Source: FlyBase phenotype annotations (phenotypic class, or the anatomical structure affected)

Genes whose perturbation gives this phenotype (1):
- Poxm (Pox meso): Poxm<R361> PMID:17942482

Further genes annotated to more specific terms (2):
- insc (inscuteable)
- rho (rhomboid)

Phenotype: muscle cell of A1-7 ventral oblique muscle 2
Any muscle cell (FBbt:00005074) that is part of some A1-7 ventral oblique muscle 2 (FBbt:00058445).
Identifier: FBbt:00000618
Synonyms: A1-7 veo2 cell; A1-7 VO2 cell; muscle cell of A1-7 ventral external oblique 2
Parent terms: is a A1-7 ventral oblique muscle cell; is a muscle cell of ventral oblique muscle 2; part of A1-7 ventral oblique muscle 2
Child terms with annotated genes: muscle cell of abdominal 1 ventral oblique muscle 2 (2); muscle cell of abdominal 2 ventral oblique muscle 2 (2); muscle cell of abdominal 3 ventral oblique muscle 2 (2); muscle cell of abdominal 4 ventral oblique muscle 2 (2); muscle cell of abdominal 5 ventral oblique muscle 2 (2); muscle cell of abdominal 6 ventral oblique muscle 2 (2); muscle cell of abdominal 7 ventral oblique muscle 2 (2)
